Organism: Mus musculus
Source: MSigDB 2026.2.Mm, Mammalian Phenotype Ontology

Members (7):
Bmal1, Plg, Fga, Fgg, Yod1, Hrg, Prf1

Gene list: MP_ABNORMAL_CIRCULATING_FIBRINOGEN_LEVEL
deviation from the normal levels in the blood of a globulin that is converted into fibrin by the action of thrombin in the presence of ionized calcium to produce coagulation of the blood
Exact source: MP:0010213
